Organism: Homo sapiens
Source: ChEA3 tissue library, urinary
Content: genes co-expressed with the factor in samples of this tissue

Co-expressed genes (300):
ELOVL4, SMC1A, RBBP7, CDK16, SP9, SLAIN1, NKX2-5, SLC35F1, IGF2BP1, PAX3, YWHAE, NT5C3B, BCOR, LIN28B, BARHL2, LHX2, SCML2, ZNF689, PARP1, WASF1, MDC1, CDC25A, LBX1, RABEP1, BLMH,
DPYSL5, SYT3, TXLNG, COPS3, GATA4, DLX2, INTS14, GBX1, GLO1, MCM6, C1QBP, SLIT2, GNAZ, ZFR, FUNDC1, YTHDF2, UBL7, DHFR, PLS3, POU4F1, CCDC117, CDC7, KATNA1, CKB, ATPAF1,
UBR7, NEUROG2, MCM3, PPIL1, WBP11, BRD2, ISOC1, TICRR, TMEM170B, TAF5, CIAO1, DLX4, NPTX1, BEND4, PDXP, SUPT16H, PCMT1, USP11, BLM, SLC35B4, PPM1E, RNF40, NKRF, LRCH2, CDC23,
EN2, SMOC1, EXO1, SNCB, DRG1, HMG20A, UNG, CCT7, RP6-24A23.6, NUP133, JPH3, HNRNPAB, MTNAP1, RPA2, MPP2, LTV1, AGBL5, LBR, PRPF8, AMOT, GEMIN4, HNRNPC, KPNB1, NUP62CL, PRPSAP2,
GATA6, PRMT5, TRAP1, TUBB2B, USP39, RFC5, COX5A, RHBDL3, NOL11, PM20D2, ZNF768, EFTUD2, HTR6, COIL, REEP2, FKBP3, DIRAS1, SENP3, RIMS4, MRPL37, ABT1, SRP68, DDX50, MCMBP, UBA2,
EIF2B1, NHLH2, LINC02693, FBL, RAN, HIRA, ZDHHC22, GMNN, PPP5C, RIOK1, VPS25, TLE3, MAZ, MSH6, CCDC140, DHX40, DCLRE1A, EIF1AX, NABP2, FZD9, VGLL2, FOXG1, SMG8, UBE2O, EID2,
SSRP1, TMEM74, RRM1, NCAPD3, PAICS, KRTAP19-1, C6orf120, CBX2, XRCC6, CCT4, MKS1, PRC1, RNF138, SUMO2, AKIRIN2, SMC3, SPINK2, VAX2, ERAL1, TRIM9, LIN9, SCML1, FANCI, METAP2, RADX,
VTA1, MRPL10, XPO7, PDCD2, RPF2, USP1, DTL, MORF4L2, DHX30, RAC3, DLAT, NUP205, CDX2, CKAP2, CERS1, NKX3-2, PSMD10, TFAM, HSF2, NDC1, TCP1, STRAP, KDM5C, SLFN11, PSMA4,
NME4, CENPV, TMEM31, TDG, HOXD13, PRDX4, NKX2-8, CCDC28A-AS1, TLX3, TCOF1, ILF2, XTBD1, CENPU, HAND1, NONO, TCF24, RP11-486O13.5, CDT1, PHGDH, KLHDC3, ART5, HMX3, SAAL1, NCAPH, DDX20,
RFC2, TTK, TRBV26OR9-2, ARHGAP19, ALKBH5, KCNB2, B4GAT1, TIMELESS, PLAC1, TOMM20, CTPS1, MTHFD1, CHAF1A, NAA10, TSPAN3, TIPIN, TARS1, ARRB2, RPRM, MZT1, FOXB1, CDC5L, HPRT1, SF3A3, ASNSD1,
NALF2, ESPL1, WDCP, ADAM11, UBA1, PCGF6, PGBD1, BRSK2, HIRIP3, SETD1A, LMNB1, ORC1, SRSF7, HDAC2, H2AZ1, UTP18, C18ORF21, ISL2, CENPH, PCDH19, NPAS1, SNRPA1, FBXO5, DEAF1, MAD2L1,
DLX1, YBX1, PHKA1, SRSF3, MIS12, XRCC6P1, SPEN, NUDT10, AGK, DHX9, RASL10B, RPS17, PELP1, SNRPC, RPRD1A, KHSRP, SLC10A4, BCORL1, C19orf81, HASPIN, CCDC43, TSR1, NDUFB10, LSM12, PRIM1

Transcription factor: HEY2 (hes related family bHLH transcription factor with YRPW motif 2)
